Organism: Xenopus tropicalis
Source: Gene Ontology annotations
Aspect: molecular function
Evidence codes: IBA biological aspect of ancestor; IEA electronic annotation

Genes annotated directly (2):
- rsad1 (radical S-adenosyl methionine domain containing 1): enables, IEA
- cpox: enables, IEA; IBA

GO term: coproporphyrinogen oxidase activity
Catalysis of the reaction: coproporphyrinogen III + 2 H+ + O2 = 2 CO2 + 2 H2O + protoporphyrinogen IX.
Identifier: GO:0004109
Synonyms: coprogen oxidase activity; coproporphyrinogen-III oxidase activity; coproporphyrinogenase activity
Parent terms: is a oxidoreductase activity, acting on the CH-CH group of donors, oxygen as acceptor
